Organism: Homo sapiens
Source: DisGeNET, all sources
Class: Disease or Syndrome

Score below 0.1, mostly text-mined (40):
IFNG MBL2 BDNF CD7 CDC42 CCR5 HSPA4 ICAM1 IL1A IL1B IL4 IL10 IMPA1 KARS1 LSAMP OXA1L ABCB1 RAC1 RARG RRAS TAC1 TNF TPT1 UNG VAV1
CP20 BRAP STK24 CDK5R1 PDPN PTGES3 TMED10 DKK1 LAMP3 PLB1 TMED10P1 MIR221 CEMP1 CNE7 H3P17

Disease: Cryptosporidiosis
UMLS: C0010418
